# Tyrphostin AG 1296

Organism: Homo sapiens
Source: Probes & Drugs

Targets (8):
- MAPT (microtubule associated protein tau): biochemical pActivity 4.58
- GAA (alpha glucosidase): biochemical pActivity 4.38
- HDAC6 (histone deacetylase 6): biochemical pActivity 6.41
- PDGFRB (platelet derived growth factor receptor beta): cellular pActivity 6.1
- GLA (galactosidase alpha): biochemical pActivity 4.38
- ALDH1A1 (aldehyde dehydrogenase 1 family member A1): biochemical pActivity 5.45
- PDGFRA (platelet derived growth factor receptor alpha): cellular pActivity 6.1
- SMN1 (survival of motor neuron 1, telomeric): biochemical pActivity 4.68
